Organism: Canis lupus familiaris
Source: Gene Ontology annotations
Aspect: biological process
Evidence codes: IEA electronic annotation

Genes annotated directly: involved in, IEA (8):
AMBRA1 FOXO3 SOX12 TGFB1 IL4I1 FOXP3 DUSP10 VSIR

GO term: positive regulation of regulatory T cell differentiation
Any process that activates or increases the frequency, rate or extent of differentiation of regulatory T cells.
Identifier: GO:0045591
Synonyms: positive regulation of regulatory T lymphocyte differentiation; positive regulation of regulatory T-cell differentiation; positive regulation of regulatory T-lymphocyte differentiation; positive regulation of suppressor T cell differentiation; positive regulation of suppressor T-cell differentiation; up regulation of regulatory T cell differentiation
Parent terms: is a positive regulation of T cell differentiation; is a regulation of regulatory T cell differentiation
Regulates: positively regulates regulatory T cell differentiation
